Organism: Rattus norvegicus
Source: Alliance of Genome Resources disease annotations
Evidence codes: IEA electronic annotation

Associated genes (1):
- Cst3 (cystatin C): implicated via orthology, IEA based on CST3 (Hsa)

Further genes annotated to more specific terms (1):
Itm2b

Disease: CST3-related cerebral amyloid angiopathy
A cerebral amyloid angiopathy that has material basis in an autosomal dominant mutation of the CST3 gene on chromosome 20p11.21.
Identifier: DOID:0070027
Synonyms: amyloidosis VI; Autosomal Dominant Cerebrovascular Amyloidosis; Cerebral Amyloid Angiopathy, Familial; Cerebral Amyloid Angiopathy, Genetic; cerebroarterial amyloidosis, Icelandic type; Dutch Type Hereditary Cerebral Amyloid Angiopathy
Parent terms: is a autosomal dominant disease; is a brain small vessel disease; is a Familial Amyloidosis; is a Metabolic Brain Diseases, Inborn; is a cerebral amyloid angiopathy
Child terms with annotated genes: ITM2B-related cerebral amyloid angiopathy 1 (1)
